Gene set: hsa-miR-940
Species: Homo sapiens
Database: Harmonizome dataset TargetScan Predicted Nonconserved microRNA Targets
Description: microRNA 940. microRNAs (miRNAs) are short (20-24 nt) non-coding RNAs that are involved in post-transcriptional regulation of gene expression in multicellular organisms by affecting both the stability and translation of mRNAs. miRNAs are transcribed by RNA polymerase II as part of capped and polyadenylated primary transcripts (pri-miRNAs) that can be either protein-coding or non-coding. The primary transcript is cleaved by the Drosha ribonuclease III enzyme to produce an approximately 70-nt stem-loop precursor miRNA (pre-miRNA), which is further cleaved by the cytoplasmic Dicer ribonuclease to generate the mature miRNA and antisense miRNA star (miRNA*) products. The mature miRNA is incorporated into a RNA-induced silencing complex (RISC), which recognizes target mRNAs through imperfect base pairing with the miRNA and most commonly results in translational inhibition or destabilization of the target mRNA. The RefSeq represents the predicted microRNA stem-loop. [provided by RefSeq, Sep 2009] (NCBI Entrez Gene Database, 100126328)
Link: http://www.targetscan.org/cgi-bin/targetscan/vert_70/targetscan.cgi?mirg=hsa-miR-940
Set type: microRNA
Association: target gene-microRNA associations predicted using nonconserved miRNA seed sequences
Measurement: association by computational motif search

Genes (891):
SMIM8, CTNNA3, SV2B, NOD2, HDGFL2, PCLAF, SLAMF6, PIK3AP1, SLCO2A1, TBX3, RGS5, CALCOCO2, METTL27, FAM204A, CFAP418, CCL22, GAB4, GYPA, GYPE, CKMT2, PRSS33, BAZ2A, STKLD1, MAB21L3, SRSF6,
PIGR, CCDC180, SIRPG, TRAPPC1, PDZRN3, CPA4, IL31RA, C18ORF21, CXCR2, TADA2B, STRA6, TRIM33, HEATR1, LINC02872, XAF1, TLL1, PEX6, TRIM44, APOC3, GUF1, ENTREP2, YPEL1, NDUFB4, METTL13, CAMSAP2,
ZFP36L1, CEP126, PDS5A, ZNF197, STMN2, NR4A3, NKD1, ANKRD49, KRT71, ABHD1, LEMD1, GRIPAP1, DDX55, FBXL14, TEX261, MED22, GPR161, PCYT2, GALNT13, DNAJC18, ICA1, GEMIN5, HLA-DMA, OTUB2, UBE2F,
PRDX2, RHOA, NDUFS2, PRAG1, TBC1D9B, MOSPD3, CYP11B1, BBIP1, PFKFB2, MAF1, CDIN1, TMEM120B, WT1, ESRRA, HYPK, GNAZ, MPV17, NMNAT3, SUSD4, TGFBR1, KIF24, BAIAP2, ATP8B4, RSKR, RNF169,
ANKRD45, REPIN1, ACTMAP, LZTR1, TERF1, SUV39H1, SLC24A2, SIRPB1, UBL3, VPS37A, KCNMA1, GLIS3, PTPRN, LDHAL6A, NEDD4, KRT37, PLA2G3, MYO15A, CFAP57, PDP1, STARD3, HDAC11, WBP1, TPPP3, CCDC14,
ADO, CCN5, LINC02909, FAM162B, GPRIN3, CNGA2, KRT13, PAK6-AS1, RBM18, C20orf203, SEMA3F, CARD10, NAAA, LIFR, HTT, MCM8, CEP63, RBM4B, GABRA1, NECTIN2, C9orf152, PTGER3, TSKU, GTF2H5, NHSL1,
MOB3B, VDR, ITGA3, CANT1, NCOA5, PPP2CB, PRH2, SLC30A4, GDF6, MORC4, KIAA0930, ZNF493, CRISP1, CCL25, PCARE, DNAAF4, TEAD3, FA2H, TNFRSF19, CACNG7, UBIAD1, CBX2, HRH1, CYP24A1, SEMA4B,
PLEKHO2, GIT2, RAMP3, LRGUK, ATRN, SLC17A5, RBL1, LRIG3, ARAP2, THEM6, ARGFX, CD96, TOMM6, CYB5R5, ADAM19, TLE2, CYP11B2, BMS1, SCN4A, KCTD5, SOCS2, TCTA, MED8, PARD3B, USP9X,
VCF2, TGM6, CASP10, ALPK3, TPCN2, CDKN2A, KLHL22, TRAM1, OR3A2, DLGAP3, GBP4, ASXL1, DOK3, PIP4K2C, TPP1, TRNP1, MCTP2, PAPOLG, COMMD1, TXNL4B, SERPINA1, PRND, FKBP8, KRTAP4-2, DBNDD2,
CAMK1G, ZNF672, HEY1, SIPA1L1, STX2, ROR2, ADH4, EPM2AIP1, TXLNB, MED20, ACO2, TBL1Y, MORN4, SLC19A4P, ZNF784, PRKCH, PRMT5, NHLRC2, ANKRD13C-DT, ERCC8, CBX1, AGK, CD300LG, STAC, NANOG,
VWA3A, TRIM61, ZNF587, NSD3, MYOF, RNF121, TPRN, PLEKHG5, GOLM2, DARS1, CDIPT, DRC9, DSG2, PPTC7, NF2, LRG1, LYST, TRMT5, TM2D2, PCED1B, ZBTB42, ZC3H4, CARNMT1, ARHGEF28, STEAP2,
PEX12, GXYLT1, MFSD11, WSCD2, ZNF12, WIPI2, COMMD6, GET1, RCOR3, ALS2CL, PALM2AKAP2, CSRNP2, CAMKK2, SAMD3, CACHD1, STK26, CRAMP1, PRKAR1A, FBXO4, WDR36, ZNF398, PRRT1, SNPH, PTPRH, KDELR3,
ENOX1, DMAC1, RNF40, DEPTOR, EDIL3, MFHAS1, PTCHD1, B4GALNT2, ALAD, WWC1, ZKSCAN7, PCCB, CMTM4, TRAIP, WSB2, MCF2, ZSCAN29, TBCD, KLHL3, DNAJC30, CACNB1, ABHD14A, CDK18, SLC37A4, LYPLAL1,
TRIM23, KCNS1, SLC9A1, FRMD7, PMPCB, C1orf210, FRG2, PGAM1, CRBN, TNIP2, SLC12A5, NLRP9, MAGEA2, DDC, SELENOH, APOBEC3D, ATG101, RPEL1, SLC9A8, SELENOM, BSPRY, ZSWIM4, SUPT6H, KRTAP5-7, TPM1,
NDUFA7, FLT1, PGAM4, ARRDC5, PRKN, GRPEL2, ABLIM2, ADGRA2, CLEC4F, SLC34A1, DCTN3, EPHA8, IKBKG, PRKACG, MAGEA2B, UNC5A, GULP1, AKR7A2, SKAP1, OPTC, CPN2, CT45A5, LIAT1, NEDD4L, SIAH3,
GLT1D1, KXD1, PPP1R13L, PAQR8, COX19, CHEK1, TRIM9, HMGN3, MIR646HG, ELP6, CD5L, SLK, SCAMP5, SLC68A1, SMG5, C15orf40, TSPAN17, GYG2, CSF3, CARNS1, ABCC5, TGFBR2, BCL2L14, HAPLN1, PHF24,
SLC35C1, KRTDAP, CDCA7, OAS2, ASPHD2, DCAF7, ADGRG1, KDM4B, MATN2, DUOX2, TLK2, UBE2G2, HDGFL3, RANBP9, BIRC3, ARSA, VPS11, CDC42EP1, VCL, TET2, CCDC170, ZNF225, ERAL1, LIF, MAFG,
MMP3, RIC3, MADCAM1, ZC4H2, PTPN18, TRIB3, MRPL52, CHPF, ARMS2, RAB27A, AZGP1, ALX4, GINS4, CASP2, MFAP3L, ITK, PGBDF, SLC43A2, TCTN2, HCFC2, XYLT1, KCNE1, RAD18, RBP1, SLC45A2,
ASAP2, SIRT1, ADAMTSL4, ZNF709, SLC30A8, TUBA8, EML1, TBC1D3B, NCKAP5L, APOBEC3F, ASH2L, CCDC97, NR1I2, CAVIN2, UGT2A2, TSPYL4, PTGS1, CELF4, DEDD, CRELD1, KIF17, DPYSL4, ARHGEF26, KIF1B, CCDC136,
POU4F1, ARSD, LHFPL4, GBP6, CCDC184, CD101, EIF2B2, MS4A2, S100A16, BMPER, SLC11A2, ASH1L, TDP1, UGT2A1, TINF2, NCEH1, ITGAL, MTFR1, MAP2K6, DCLK1, SHOX, GUCD1, NOL4L, PHKA2, EFNA1,
FOXJ2, HIF3A, NUP98, GYPB, CHMP7, DCAF4, WASF2, ODF4, MAPKBP1, RAB11FIP3, ESYT1, ANTXR1, TNR, GNAI1, ZNF592, ST6GALNAC4, ANKMY1, FPGS, UMOD, DEPDC5, PRM1, SHC1, FHIP2B, SLC36A2, SYNPO,
CCDC60, VPS52, RFK, GLRX3, RDH12, PTK2, RECK, RMI1, SMOX, ZHX1-C8orf76, LIMD1, TBC1D3C, TBC1D3F, IFI30, TYRO3, CDC42BPG, PPM1M, PPM1B, RUFY2, TRIM29, LRP5L, TRIM21, EXOC5, CYP2B6, SLC38A7,
FAM76A, RAD21, CYB5D1, NICN1, SAMD9L, MANSC1, THBS1, LIPT2, SHISA5, SLC25A6, ICMT, ALDH3B1, NREP, MRPL11, SFRP4, LANCL1, INF2, LSM2, ARL10, TSPAN11, CASQ1, WDR76, PRKAA2, COQ10A, COX6B2,
KANSL3, ACSL4, RASSF6, ZNF417, SEPTIN14, TBX10, LAIR1, ZFYVE9, OTUB1, SLC25A4, ZNF726, AK2, SPN, UBE2E1, SLC6A3, PYCR3, VANGL1, MKS1, TTC5, AWAT1, CEP152, ABCF2, TP53TG3C, UCP3, ZNF221,
NME4, MBOAT7, TAF4B, GFRAL, TJP2, LRRC47, B3GALT5, FANCD2, SFTPB, MTCH1, SLC30A5, TKT, CHAC1, OLA1, LCP2, CR1, SPAG11A, STK16, MAG, ATCAY, APOL1, CD300LF, SUPT4H1, SNX20, BUD23,
SPAG11B, SINHCAF, GOLGA6L6, SH3TC1, LENEP, TEX28, SNX33, ZNF772, PDCL, ATP6V0E1, AP1S1, MRGPRF, XIRP1, RNF207, MTFMT, TECPR2, TRIM6, MRI1, GOLGA6L1, RBBP5, BPNT2, HPSE, ZDHHC11, HOXC6, SNRPE,
BEAN1, DBR1, CARMIL1, DYNAP, C10orf67, RBM48, ZDHHC19, LMOD3, LMNTD1, GSTM5, ANKS6, GAL3ST4, ZNF615, QSOX1, CALHM4, MLXIP, PREPL, AGFG2, ZC2HC1C, LBX2, PRUNE1, RPS6KL1, PRELP, IRS2, MTHFD2L,
FUT6, ETV5, PXT1, DKKL1, ZNF713, COL22A1, NONO, ADGRF3, PARN, SPATA31J1, CD3G, CPSF2, ZMIZ2, PRPF40A, ZCCHC4, CREB3, NBPF3, EPM2A, LILRA5, CTDSP1, CHADL, ASB15, NES, PCBD2, PDE4DIP,
CKAP2, POU6F1, TMEM201, MED9, ASB6, CHST11, ZNF716, SYN3, BCKDHB, CTRB2, TACSTD2, CLCNKB, RNF114, PPID, ZNF691, TACR1, APLNR, IL34, LSS, SLC12A8, HBB, LINC02694, KRT77, MEAF6, TRIM46,
TMEM185A, MMP24, MDH1B, RRP12, EFHC1, SPP1, HS2ST1, MPL, CHDH, CORO7, ATG13, TRIM56, SFR1, NFATC1, TRIO, RBM34, PTGIS, CLCNKA, DUSP4, NXPH3, TRIM13, ZDBF2, JUND, PI4KB, LPCAT3,
WFDC8, ZNF517, LINC02898, TTC38, KLF3, GASK1A, ADCYAP1R1, WDR33, BTG2, JPT2, SYNE2, SIRPB2, CASC3, RPL28, DRC8, CCKBR, TEDDM1, BTNL3, CYP4A11, EPB41L4B, EXOC3, VAC14, DNAJB5, C9orf78, ATP6V1C1,
RNF39, TMEM128, PAQR7, IQGAP3, SF3B5, VPS33A, STMN1, TMEM132E-DT, CEACAM7, TBC1D3H, MAST3, RHOH, SEMA4A, TBC1D3, C19orf84, PTBP1, USP33, PRAMEF1, R3HDM4, UBQLNL, MED21, MOAP1, ZNF202, CD276, FAM193A,
ZNF710, SYNJ2BP-COX16, UMPS, MYPOP, MUC15, RNF122, TES, PRDM4, CASP7, AARD, PHF8, RECQL5, ZNF251, TMEM147, PCBP3, NOTCH3, COX16, NKIRAS2, RNF26, FANCE, CD4, PRKACA, IL1B, ADIPOQ, FAAP20,
RAB3C, EHD4, ATG9B, SZT2, ZDHHC9, AOPEP, AARS2, LOC400736, MEAK7, CD99, ALG12, PIGW, FAM3D, KLHL30, GPR52, PRAMEF14, INPP5B, ZBED4, INPP5J, GJC2, THEM4, VTI1A, STAG3L4, SCGB3A2, IRGQ,
AQP6, ERVFRD-1, MLANA, ZNF234, UBE2QL1, CYP8B1, PLEKHA5, SIRT5, LITAF, GPATCH8, OCRL, POU2F3, FHIP1A, DENND10, NUDT16L1, ZNF320, UGT3A2, RAPSN, TNFAIP2, SCD5, MTMR2, RNF44, UBALD2, ZNF541, IQCJ,
MISO1, CYP4A22, CDADC1, CHRD, NOD1, GSTM2, GSTM1, TSPAN9, ZNF444, BUD31, SURF4, POLR2F, ATP5MF, ZNF609, TNFSF4, RASGEF1C
